Organism: Bos taurus
Source: Gene Ontology annotations
Aspect: biological process
Evidence codes: IEA electronic annotation; ISS sequence or structural similarity

Genes annotated directly (3):
- ENPP7 (ectonucleotide pyrophosphatase/phosphodiesterase 7): involved in, IEA
- LPCAT3 (lysophosphatidylcholine acyltransferase 3): involved in, IEA; ISS
- SOAT2 (sterol O-acyltransferase 2): involved in, IEA

GO term: positive regulation of intestinal cholesterol absorption
Any process that activates or increases the frequency, rate or extent of uptake of cholesterol into the blood by absorption from the intestine.
Identifier: GO:0045797
Synonyms: up regulation of cholesterol absorption; up-regulation of cholesterol absorption; upregulation of cholesterol absorption
Parent terms: is a regulation of intestinal cholesterol absorption; is a positive regulation of intestinal lipid absorption
Regulates: positively regulates intestinal cholesterol absorption
